Relations of Homo sapiens LRRC37A11P in curated interaction databases, through Pathway Commons

LRRC37A11P interacts with SETBP1 (BioGRID) [PMID 25416956]; ZMIZ2 (BioGRID) [PMID 25416956].